Organism: Drosophila melanogaster
Source: FlyBase phenotype annotations (phenotypic class, or the anatomical structure affected)

Genes whose perturbation gives this phenotype (5):
- abd-A (abdominal A): abd-A<K622> (embryonic stage) PMID:9463350
- exd (extradenticle): exd<1> (embryonic stage) PMID:9463350
- hth (homothorax): hth<dtl-S132307b> (embryonic stage) PMID:9463350; hth<4-4> (embryonic stage) PMID:9463350; hth<dtl-S142204> (embryonic stage) PMID:9463350; 5 more
- insc (inscuteable): insc<Δ13> (embryonic stage) PMID:9347916
- ttk (tramtrack): ttk<1e11> PMID:9875855

Phenotype: larval abdominal 1 lch5 neuron
Any larval abdominal lch5 neuron (FBbt:00002019) that has its soma located in some larval abdominal segment 1 (FBbt:00001748).
Identifier: FBbt:00002378
Parent terms: is a larval abdominal 1 neuron; is a larval abdominal lch5 neuron
